Organism: Saccharomyces cerevisiae
Source: Enrichr library PPI Hub Proteins
Set type: proteins that physically interact with the named protein or belong to its complex
Resource: http://amp.pharm.mssm.edu/X2K

Genes (224):
ACS2, ADK1, AFG2, AIM21, APA1, APS2, ARB1, ARC18, ARI1, ARP1, ART10, ASI3, ATG10, ATP15, AVT3, AVT5, BCP1, BOI2, BUD3, BUD32, CAT2, CCW12, CDC14, CDC19, CDC26,
CDC50, CLB5, CLN1, CNS1, COQ8, COX17, CPA1, CPR2, CSH1, CTR9, CWC21, CYS3, DID4, DPB3, DPH5, DSF1, DSS1, ECM8, EDC1, EGD2, ELA1, ELF1, EMC1, EMI2, ERB1,
ERG11, ERG13, ERG2, ERP1, EXO1, FAA1, FAR3, FCF2, FIS1, FLO5, FSH1, FYV7, GIR2, GRX7, GSP1, GUP1, GZF3, HER2, HGH1, HMX1, HNT1, HSP31, IES2, IES4, IMD3,
IME2, ISY1, IZH4, JHD2, JIP4, KAR2, LDB16, LIN1, LRS4, LSP1, MAF1, MATALPHA1, MBB1, MCA1, MDL2, MIX14, MKK2, MLC2, MLH2, MND2, MOH1, MOT2, MRPL31, MRPL36, MSF1,
MSW1, MTW1, NHP2, NPC2, NPT1, NRG2, OAZ1, OMA1, PAU12, PAU16, PAU23, PCL8, PDA1, PET117, PET20, PEX13, PEX17, PEX30, PFK1, PFY1, PHO84, PIB1, PPA1, PRM9, PRP4,
PSA1, PSY1, PTP1, RAD27, RBA50, RBL2, RCK2, REX2, RGD2, RIM8, RLP24, ROK1, RPA14, RPB4, RPC25, RPL1A, RPL31A, RPL37B, RPL8A, RPN5, RPO31, RPS25A, RPS28B, RPS5, RRT16,
RRT7, RSM19, RSM24, RSP5, RTS1, RTT101, SAC7, SAE3, SAP30, SAP4, SAY1, SBA1, SBH2, SCM4, SEC28, SEC72, SEN34, SIW14, SLC1, SLG1, SLX5, SMB1, SMT3, SOP4, SPC1,
SPC3, SPC34, SPC97, SPP381, SSA2, SSB1, SSE1, SSU1, SUL2, SVL3, SWC5, TAF10, TAF11, TEF1, THI4, THI74, THO1, THP1, TIP1, TMA108, TOM20, TRS65, TUB1, TY5A, UBX2,
UBX4, URA2, URA4, VAC14, VAC17, VAC8, VBA2, VBA5, VMA1, VMA2, VMA22, VPS65, VPS71, VRG4, VTI1, XPT1, YAP1802, YIH1, YIP1, YIP4, YPK2, YRB2, YRO2, ZWF1

Gene set: JSN1
